NORSTICTIC ACID
Homo sapiens, Probes & Drugs

Targets (13):
- CYP3A4 (cytochrome P450 family 3 subfamily A member 4): biochemical pActivity 4.4
- FBXO3 (F-box protein 3): biochemical pActivity 4.8
- ALDH1A1 (aldehyde dehydrogenase 1 family member A1): biochemical pActivity 5.2
- KDM4E (lysine demethylase 4E): biochemical pActivity 4.4
- HPGD (15-hydroxyprostaglandin dehydrogenase): biochemical pActivity 5.0
- ALOX12 (arachidonate 12-lipoxygenase, 12S type): biochemical pActivity 5.65
- TDP1 (tyrosyl-DNA phosphodiesterase 1): biochemical pActivity 5.1
- PHPT1 (phosphohistidine phosphatase 1): biochemical pActivity 4.57
- MED25 (mediator complex subunit 25): cellular pActivity 5.64
- SLCO1B3 (solute carrier organic anion transporter family member 1B3): cellular pActivity 6.32
- SLCO1B1 (solute carrier organic anion transporter family member 1B1): cellular pActivity 6.07
- CASP1 (caspase 1): biochemical pActivity 5.2
- MAPT (microtubule associated protein tau): biochemical pActivity 4.95
